ribonucleoprotein complex
Homo sapiens, Harmonizome dataset GO Cellular Component Annotations 2015

A macromolecular complex containing both protein and RNA molecules. (Gene Ontology, GO_0030529)

Link: http://amigo.geneontology.org/amigo/term/GO:0030529
Set type: cellular component

Genes (629):
BMAL1, MBNL1, SNRPC, PTBP2, PABPC1, MRPS14, SNRPG, AKAP17A, SNCA, RRP36, LSM2, DCAF13, LRPPRC, CASC3, MAGOHB, WRAP53, RPS25, CDC5L, CELF1, PAN3, MAEL, RPF1, MRPL1, METTL17, UTP15,
NFATC2, TRIM71, CSNK1A1L, SLIRP, MRPL48, EDC3, KGD4, NCK1, DDX39B, WBP4, ZFP36, TDRD5, NAA11, EIF3CL, DDX25, JAKMIP1, EPRS1, FTSJ3, DDX6, RPL22, PTGES3, DDX4, CANX, DCP1B, MRPL47,
TGS1, PRMT3, SND1, RPL8, TNRC6B, ERG, RBM22, DHX29, ZNF326, SNRNP35, EIF2D, MRPS30, CPEB2, TTF2, STAU1, RPS4X, PNN, RAC1, RPS17, LSM14A, ESS2, HNRNPA3, POP5, SF3A3, PRPF4,
NHP2, MRPL52, SF3B6, SF3B4, RPS19, FCF1, HNRNPC, RPL39, SYF2, RHEB, RPS7, EIF3B, MRPL23, RPL23A, MKRN3, CARHSP1, RRBP1, TOP1, RPL23, MAPT, G3BP1, TRIM5, FMR1, PDCD7, MPHOSPH10,
CALR, HNRNPCL1, KHSRP, HNRNPA0, RPS8, MRPL51, UTP23, CD2BP2, SF3B3, PSMC3, MRPS10, WDR12, SCAF8, LARP4B, PNRC2, BUD31, CNOT9, IQGAP1, WDR36, EIF3M, APOBEC3F, PLRG1, NOP58, MCTS1, LARP7,
UPF1, EIF2AK4, EIF4A3, METAP1, MRPL34, HNRNPL, PRPF38B, DRG1, PSMA6, MVP, CACTIN, RPL26, CNOT1, CDC40, RPS5, EEF2, WAC, SNRNP25, MRPS34, IGF2BP1, MRPL3, SF3A2, HSPA14, PCBP2, TIAL1,
NSUN4, DNAJC21, PATL2, MRPL44, MRPS22, BCAS2, AGO4, UTP14C, NSA2, SNU13, RBM4, RPS13, CNOT3, SF3B1, RPL37A, SNRPB, TXNL4B, NUCLEOLIN, SRP54, LIN28A, MRPS12, U2AF2, RPL18, SART3, SRP72,
RPL27A, MRPS17, ZCCHC17, AGO3, PAN2, MEX3B, UTP14A, SNRPA1, GCFC2, MAGOH, DYNC1I1, HNRNPLL, MRPS35, MTG1, RPL9, AQR, PPIL3, AGO1, MRPL27, EIF3I, TEFM, MRPL20, RBM28, YTHDF2, HNRNPR,
RPP38, RRP1, POP7, RPL14, RPS29, CCAR2, DQX1, RPL15, PSMC2, MEX3A, RPS14, DDX41, RPS28, MRPL37, REPIN1, RPL30, LSM1, BRCA1, EIF3F, MRPS24, TDRD6, DHX8, GAR1, PUM2, RPL31,
MRPL4, WDR83, CTNNBL1, ACTN4, LSM4, NUP62, CPSF3, RPP40, SNW1, RPS27L, MRPL41, PHF5A, NOP10, ATXN2L, ZC3H12D, RUVBL2, NAA38, TRIM21, SRRM2, MPV17L2, RPL29, EDC4, POP1, TFIP11, EIF3K,
RPL32, ARFGEF1, DCP2, RPL3L, EIF3A, TXNL4A, SSB, SRSF2, RPL37, DDX3X, HNRNPUL1, RACK1, RO60, RPL24, NR0B1, UBA52, MRPL46, MRPL40, NOC4L, YBX2, YBX3, MRPS2, DAP3, PIWIL2, API5,
SF3B2, RPS15, RPL12, TIA1, RPL10, CAPRIN1, IMP4, APOBEC3G, DAZL, MRPL13, PSMA4, MRPL49, XRN1, MRPL43, PCBP4, FRG1, RPL35A, RPS3A, RPL11, RRP9, MRPL39, RPL13A, NAF1, LUC7L, PABPN1,
MRPS25, MRPL42, ILF3, BTBD1, EIF3C, MRPS11, RPS4Y2, PABPC4, MRPL18, TARBP2, RPS24, MRPS21, RPS27, IGHMBP2, EEFSEC, PRPF6, EIF3H, MRPL19, EIF2AK2, PIWIL1, MSI2, SART1, RPL18A, MRPL30, DICER1,
MRPS18A, FBL, PPWD1, RPL7A, CPEB1, EFTUD2, MRPL58, SECISBP2, MRPL14, RBM25, POP4, MRPS6, GAPDH, MRPL2, NOP56, SNRNP40, HNRNPK, RPL7L1, LSM14B, WDR46, SQSTM1, DKC1, SF1, ERI1, NUFIP1,
EIF2S1, ROCK2, CWC27, SRRM1, UTP18, BTBD2, RBMXL2, SMNDC1, ZRSR2, LSM8, HNRNPA1L2, IMP3, SNRNP48, MSI1, GTF3C1, PA2G4, DHX16, LSM10, PPIH, SNRPD3, RALY, USP39, PRPF3, EIF3G, NAA35,
SLBP, MRPS33, NOL6, SNRPF, EIF3J, LSM6, PPIE, RC3H2, BOP1, RPS18, LARP6, RPS2, LSM5, UTP11, SNRPD1, ATXN2, MRPS9, MRPL12, HNRNPH1, NOP14, DHX35, PRPF8, MRPL53, MRPL28, RBMX,
ABCF1, RPL10L, WTIP, CRNKL1, HNRNPA1, RPL27, SNRNP200, MRPL36, RPLP1, MRPS18C, RPL19, AJUBA, RC3H1, DDX5, NCBP1, RPS21, SNRPA, MRPL15, HNRNPU, HNRNPH2, CWC22, NAA10, SNRPN, SRP68, APOBEC3H,
RPS23, SF3A1, CNOT7, SF3B5, RPL4, TDRD7, PRPF31, PES1, NPM1, DIS3L2, TDRKH, SRP14, MRPS5, YBX1, PARP4, DHX38, MRPS18B, SNRPB2, TBL3, LSM11, SLU7, MRPL54, TERT, MRPL32, SYNCRIP,
GRB7, RPL13, DDX1, GEMIN4, CIRBP, UTP20, SRP19, RPS20, UTP3, INA, MTG2, HNRNPA2B1, ZCCHC8, ALYREF, RPS6, MRPS16, DCP1A, MRPL57, RPL10A, RPL35, ADAR, RPL26L1, HNRNPF, TAF9, MRPL50,
CPSF6, NGDN, DHX32, DDX23, RBM8A, SRA1, RPL3, NAA30, SREK1, POLR2D, NOCT, MRPS26, BTBD6, RPL28, ZMAT5, RBM17, UTP6, MRPL35, XPO1, APOD, FXR1, MRPL16, RPS15A, MRPL10, RPS27A,
NANOS3, RPL22L1, ASZ1, MOV10, SNRPD2, RPL36AL, HNRNPM, MTERF4, WDR3, MRPL38, MRPL24, EIF3L, AGO2, HNRNPAB, RPLP2, RPSA, RPS4Y1, PUF60, RPL36A, HSPA8, TUBA1A, MRPS23, PIH1D1, PRPF19, TDRD1,
RPL38, RPL39L, MRPS7, LSM7, MRPL33, LUC7L2, DYRK2, RPS10, PPP1R8, MTREX, DHX15, HEATR1, MRPL55, RBM5, U2AF1L4, PIWIL4, TDRD9, RPS9, MRPL9, PQBP1, PSMA2, GSK3B, TUBB, UTP25, POLR2G,
GPATCH1, TNRC6A, IVNS1ABP, GEMIN2, PRPF38A, SNRPE, RPL5, RPL41, EIF3E, RPS16, LUC7L3, RPL34, MRPS28, RPS6KL1, RNPC3, SRP9, MYH1, OGFOD1, ACTB, MRPL17, MRPS27, NANOS2, APEX1, PCBP3, MRPL22,
PRP4K, RPL21, RBM3, EIF3D, HNRNPH3, ILF2, MRPL11, RPS11, MRPL21, HENMT1, RPS3, RPL7, PCBP1, CLOCK, PPIL1, ZCRB1, DHX9, UHMK1, HNRNPD, SMG6, SRFBP1, RPS12, SNRNP70, PATL1, NUFIP2,
RPL6, PRPF18, RPP30, SUGP1, SNRNP27, GCN1, HNRNPCL2, ZNHIT6, PSMA1, RPL36, RRP1B, LSM3, MRPS31, TEP1, FXR2, RPLP0, RBMXL1, EIF4E, NSRP1, DYRK1A, CDC42, LGALS3, MRPS15, LIMD1, XAB2,
SRSF1, SERP1, CWC15, KRR1
